Gene set: MP_ABNORMAL_BLOOD_BRAIN_BARRIER_FUNCTION
Species: Mus musculus
Database: MSigDB 2026.2.Mm, Mammalian Phenotype Ontology
Description: anomaly in the function of the group of barriers and transport systems in the brain capillary endothelium that controls the entrance of substances into the brain extracellular space from the blood
Exact source: MP:0005167

Members (25):
Abcb1a, Abcc4, Adgra2, Agt, Apoe, Aqp4, Clcn2, Cldn5, Gfap, Hrh3, Il1b, Mfsd2a, Mmp9, Nos1, Nos3, Nox4, Nr3c1, Pdgfb, Prelp, Ptafr, Ramp2, Tnfrsf19, Tnfrsf21, Trim47, Vwf
